Organism: Homo sapiens
Source: Enrichr library Rummagene signatures
Set type: gene sets mined from supplementary tables of open-access papers
Resource: https://rummagene.com/

Labelled up (83):
- ADSS2 (adenylosuccinate synthase 2)
- AKAP11 (A-kinase anchoring protein 11)
- AKAP9 (A-kinase anchoring protein 9)
- ANGPT1 (angiopoietin 1)
- ANKRD12 (ankyrin repeat domain 12)
- ANP32A (acidic nuclear phosphoprotein 32 family member A)
- ANP32CP (acidic nuclear phosphoprotein 32 family member C, pseudogene)
- ARHGAP12 (Rho GTPase activating protein 12)
- ATRX (ATRX chromatin remodeler)
- BNIP3 (BCL2 interacting protein 3)
- BRD8 (bromodomain containing 8)
- BTN2A1 (butyrophilin subfamily 2 member A1)
- BTN2A2 (butyrophilin subfamily 2 member A2)
- BTN2A3P (butyrophilin subfamily 2 member A3, pseudogene)
- CALD1 (caldesmon 1)
- CCNG2 (cyclin G2)
- CHD2 (chromodomain helicase DNA binding protein 2)
- DDX42 (DEAD-box helicase 42)
- DHX40 (DEAH-box helicase 40)
- DHX9 (DExH-box helicase 9)
- DLG3 (discs large MAGUK scaffold protein 3)
- DNAJA1 (DnaJ heat shock protein family (Hsp40) member A1)
- DNAJC7 (DnaJ heat shock protein family (Hsp40) member C7)
- EEF1A1 (eukaryotic translation elongation factor 1 alpha 1)
- EEF1A1P5 (eukaryotic translation elongation factor 1 alpha 1 pseudogene 5)
- EIF4G1 (eukaryotic translation initiation factor 4 gamma 1)
- ELK3 (ETS transcription factor ELK3)
- EPC1 (enhancer of polycomb 1)
- ERBIN (erbb2 interacting protein)
- EZH2 (enhancer of zeste 2 polycomb repressive complex 2 subunit)
- GOLM1 (golgi membrane protein 1)
- HECTD1 (HECT domain E3 ubiquitin protein ligase 1)
- HNRNPM (heterogeneous nuclear ribonucleoprotein M)
- HNRNPR (heterogeneous nuclear ribonucleoprotein R)
- HSPH1 (heat shock protein family H (Hsp110) member 1)
- IGF2R (insulin like growth factor 2 receptor)
- ILF3 (interleukin enhancer binding factor 3)
- JMJD1C (jumonji domain containing 1C)
- KDM3A (lysine demethylase 3A)
- KMT2C (lysine methyltransferase 2C)
- KTN1 (kinectin 1)
- MAP1B (microtubule associated protein 1B)
- MAP4K4 (mitogen-activated protein kinase kinase kinase kinase 4)
- MAP4K5 (mitogen-activated protein kinase kinase kinase kinase 5)
- MARCKS (myristoylated alanine rich protein kinase C substrate)
- MORF4L2 (mortality factor 4 like 2)
- MXI1 (MAX interactor 1, dimerization protein)
- NIN (ninein)
- NR2F2 (nuclear receptor subfamily 2 group F member 2)
- PBRM1 (polybromo 1)
- PDCD4 (programmed cell death 4)
- PNN (pinin, desmosome associated protein)
- PPP1R12A (protein phosphatase 1 regulatory subunit 12A)
- PTMS (parathymosin)
- PTPN1 (protein tyrosine phosphatase non-receptor type 1)
- PTPN12 (protein tyrosine phosphatase non-receptor type 12)
- RB1CC1 (RB1 inducible coiled-coil 1)
- RBM5 (RNA binding motif protein 5)
- RBM6 (RNA binding motif protein 6)
- RERE (arginine-glutamic acid dipeptide repeats)
- REST (RE1 silencing transcription factor)
- RHOBTB3 (Rho related BTB domain containing 3)
- SF3B1 (splicing factor 3b subunit 1)
- SFPQ (splicing factor proline and glutamine rich)
- SMARCA1 (SNF2 related chromatin remodeling ATPase 1)
- SMARCA4 (SWI/SNF related BAF chromatin remodeling complex subunit ATPase 4)
- SMARCAD1 (SNF2 related chromatin remodeling ATPase with DExD box 1)
- SMARCC1 (SWI/SNF related BAF chromatin remodeling complex subunit C1)
- SMARCE1 (SWI/SNF related BAF chromatin remodeling complex subunit E1)
- SPAG9 (sperm associated antigen 9)
- SVIL (supervillin)
- SYNCRIP (synaptotagmin binding cytoplasmic RNA interacting protein)
- TEAD1 (TEA domain transcription factor 1)
- TIA1 (TIA1 cytotoxic granule associated RNA binding protein)
- TLK2 (tousled like kinase 2)
- TOP1 (DNA topoisomerase I)
- TPM3 (tropomyosin 3)
- TXNRD1 (thioredoxin reductase 1)
- UBE2H (ubiquitin conjugating enzyme E2 H)
- UBE2K (ubiquitin conjugating enzyme E2 K)
- UBTF (upstream binding transcription factor)
- USP34 (ubiquitin specific peptidase 34)
- XRN2 (5'-3' exoribonuclease 2)

Set: PMC5955399-oncotarget-09-23274-s006.xlsx-cluster 0 up-LEF1 Transcription Factor Binding Site P 1 0E-6
Study: PMC5955399
